Organism: Homo sapiens
Source: Harmonizome dataset Pathway Commons Protein-Protein Interactions
Set type: interacting protein
Association: protein-protein associations from low-throughput or high-throughput protein-protein interaction data
Measurement: association by data aggregation

Genes (29):
AP2A1, AP2A2, AP2B1, AP2M1, AP2S1, ARRB1, ARRB2, CDC42, CLTA, CLTB, CLTC, DAZAP2, DVL1, DVL2, DVL3, FZD2, FZD5, HSP90AA1, HSP90AB1, IKBKG, MAGED1, MAP3K7, MAPK10, MAPK8, MAPK9,
RAC1, UBC, WNT1, WNT5A

Gene list: ROR2
receptor tyrosine kinase-like orphan receptor 2. The protein encoded by this gene is a receptor protein tyrosine kinase and type I transmembrane protein that belongs to the ROR subfamily of cell surface receptors. The protein may be involved in the early formation of the chondrocytes and may be required for cartilage and growth plate development. Mutations in this gene can cause brachydactyly type B, a skeletal disorder characterized by hypoplasia/aplasia of distal phalanges and nails. In addition, mutations in this gene can cause the autosomal recessive form of Robinow syndrome, which is characterized by skeletal dysplasia with generalized limb bone shortening, segmental defects of the spine, brachydactyly, and a dysmorphic facial appearance. [provided by RefSeq, Jul 2008] (NCBI Entrez Gene Database, 4920)
Link: http://www.ncbi.nlm.nih.gov/gene/4920
